# relaxation of cardiac muscle (GO:0055119)

Organism: Homo sapiens
Source: miEAA, GO Annotations indirect mature

microRNAs (179):
hsa-miR-124-3p hsa-miR-557 hsa-miR-6795-3p hsa-miR-100-5p hsa-miR-196a-5p hsa-miR-18a-5p hsa-miR-613 hsa-miR-375-3p hsa-miR-4766-5p hsa-miR-203a-3p hsa-miR-505-3p hsa-miR-3194-3p hsa-miR-490-5p hsa-miR-122b-3p hsa-miR-3155a hsa-miR-335-5p hsa-miR-1226-5p hsa-miR-422a hsa-miR-139-5p hsa-miR-4701-5p hsa-miR-5196-5p hsa-miR-6124 hsa-miR-22-3p hsa-miR-6875-5p hsa-miR-590-3p
hsa-miR-5582-5p hsa-miR-6728-3p hsa-miR-5011-5p hsa-miR-603 hsa-miR-6127 hsa-miR-6847-5p hsa-miR-4418 hsa-miR-103b hsa-miR-5681b hsa-miR-4423-3p hsa-miR-148b-3p hsa-miR-767-3p hsa-miR-3978 hsa-miR-3155b hsa-miR-7159-5p hsa-miR-7850-5p hsa-miR-1271-5p hsa-miR-212-3p hsa-miR-513c-3p hsa-miR-512-3p hsa-miR-3126-5p hsa-miR-7-5p hsa-miR-760 hsa-miR-558 hsa-miR-501-5p
hsa-miR-509-3-5p hsa-miR-4683 hsa-miR-1281 hsa-miR-586 hsa-miR-588 hsa-miR-4714-3p hsa-miR-513a-3p hsa-miR-340-5p hsa-miR-4784 hsa-miR-6734-5p hsa-miR-23b-3p hsa-miR-3150b-3p hsa-miR-17-5p hsa-miR-3160-5p hsa-miR-199a-5p hsa-miR-4755-3p hsa-miR-181a-5p hsa-miR-500a-5p hsa-miR-8057 hsa-miR-411-5p hsa-miR-122-5p hsa-miR-3927-3p hsa-miR-4699-3p hsa-miR-182-5p hsa-miR-3685
hsa-miR-548g-5p hsa-miR-410-3p hsa-miR-6823-5p hsa-miR-3148 hsa-miR-155-5p hsa-miR-4747-5p hsa-miR-4435 hsa-miR-6834-5p hsa-miR-3924 hsa-miR-4717-5p hsa-miR-6509-5p hsa-miR-93-3p hsa-miR-9500 hsa-miR-21-3p hsa-miR-548aw hsa-miR-193b-3p hsa-miR-5693 hsa-miR-96-5p hsa-miR-4533 hsa-miR-10b-5p hsa-miR-509-5p hsa-miR-196b-5p hsa-miR-4778-3p hsa-miR-4510 hsa-miR-8485
hsa-miR-6805-3p hsa-miR-17-3p hsa-miR-5691 hsa-miR-6505-5p hsa-miR-1-3p hsa-let-7a-5p hsa-miR-4668-3p hsa-miR-1468-3p hsa-miR-331-5p hsa-miR-507 hsa-miR-6130 hsa-miR-384 hsa-miR-421 hsa-miR-4746-3p hsa-miR-191-5p hsa-miR-6129 hsa-miR-548x-5p hsa-miR-6831-5p hsa-miR-3606-3p hsa-miR-199b-5p hsa-miR-6826-3p hsa-miR-4524a-3p hsa-miR-190a-3p hsa-miR-185-5p hsa-miR-30d-5p
hsa-miR-548an hsa-miR-92a-3p hsa-miR-26b-5p hsa-miR-4781-3p hsa-miR-4328 hsa-miR-19a-3p hsa-let-7b-5p hsa-miR-99a-5p hsa-miR-4524b-3p hsa-miR-146a-3p hsa-miR-3161 hsa-miR-206 hsa-miR-548s hsa-miR-6753-5p hsa-miR-10a-5p hsa-miR-3646 hsa-miR-484 hsa-miR-6888-5p hsa-miR-30c-5p hsa-miR-599 hsa-miR-3124-3p hsa-miR-3135a hsa-miR-8080 hsa-miR-197-3p hsa-miR-373-3p
hsa-miR-1305 hsa-miR-155-3p hsa-miR-6828-3p hsa-miR-6832-5p hsa-miR-1911-3p hsa-miR-3622a-5p hsa-miR-1304-5p hsa-miR-9-5p hsa-miR-1250-5p hsa-miR-584-3p hsa-miR-6133 hsa-miR-6875-3p hsa-miR-651-3p hsa-miR-4282 hsa-miR-4716-5p hsa-miR-494-3p hsa-miR-548aj-5p hsa-miR-26a-5p hsa-miR-548f-5p hsa-miR-7-1-3p hsa-miR-218-5p hsa-miR-6822-3p hsa-miR-192-5p hsa-miR-19b-3p hsa-miR-320a-3p
hsa-miR-4775 hsa-miR-1825 hsa-miR-3187-3p hsa-miR-183-5p
